# metal metabolism disorder

Organism: Rattus norvegicus
Source: Rat Genome Database disease ontology annotations
Evidence codes: ISO sequence orthology

An inherited metabolic disorder that involves metabolic disturbances in the processing or distribution of dietary minerals.

Genes annotated directly (1):
- Trpm6 (transient receptor potential cation channel, subfamily M, member 6): ISO PMID:12032568

Further genes annotated to more specific terms (120):
- Bmp2 (bone morphogenetic protein 2)
- Mocs1 (molybdenum cofactor synthesis 1)
- Stat1 (signal transducer and activator of transcription 1)
- RT1-CE13 (RT1 class I, locus CE13)
- Fxyd2 (FXYD domain-containing ion transport regulator 2)
- Commd1 (copper metabolism domain containing 1)
- Atp7b<hts>
- Mocs3 (molybdenum cofactor synthesis 3)
- Gphn (gephyrin)
- Apoe (apolipoprotein E)
- B2m (beta-2 microglobulin)
- Scn2a (sodium voltage-gated channel alpha subunit 2)
- Cldn19 (claudin 19)
- Alas2 (5'-aminolevulinate synthase 2)
- Enpp1 (ectonucleotide pyrophosphatase/phosphodiesterase 1)
- Pthlh (parathyroid hormone-like hormone)
- Timp1 (TIMP metallopeptidase inhibitor 1)
- Slc25a26 (solute carrier family 25 member 26)
- Gna11 (G protein subunit alpha 11)
- Camk2a (calcium/calmodulin-dependent protein kinase II alpha)
- Smc1a (structural maintenance of chromosomes 1A)
- Tf (transferrin)
- Clcn1 (chloride voltage-gated channel 1)
- A2m (alpha-2-macroglobulin)
- Fth1 (ferritin heavy chain 1)
- Tbce (tubulin folding cofactor E)
- Cacna1s (calcium voltage-gated channel subunit alpha1 S)
- Fam111a (FAM111 trypsin like peptidase A)
- Amelx (amelogenin, X-linked)
- Tnf (tumor necrosis factor)
- Hmgcr (3-hydroxy-3-methylglutaryl-CoA reductase)
- Slc30a10 (solute carrier family 30, member 10)
- Hp (haptoglobin)
- Snca (synuclein alpha)
- Sash1 (SAM and SH3 domain containing 1)
- Atp7b (ATPase copper transporting beta)
- Slc39a4 (solute carrier family 39 member 4)
- Abcc6 (ATP binding cassette subfamily C member 6)
- Anks1b (ankyrin repeat and sterile alpha motif domain containing 1B)
- Ahcy (adenosylhomocysteinase)
- Hamp (hepcidin antimicrobial peptide)
- Gatm (glycine amidinotransferase)
- Smad2 (SMAD family member 2)
- Alpl (alkaline phosphatase, biomineralization associated)
- Tars2 (threonyl-tRNA synthetase 2, mitochondrial)
- Ppp3cb (protein phosphatase 3 catalytic subunit beta)
- Krt19 (keratin 19)
- Col11a2 (collagen type XI alpha 2 chain)
- Kcnj2 (potassium inwardly-rectifying channel, subfamily J, member 2)
- Dmp1 (dentin matrix acidic phosphoprotein 1)
- Slc11a2 (solute carrier family 11 member 2)
- Hmox1 (heme oxygenase 1)
- Wdr72 (WD repeat domain 72)
- Ubtf (upstream binding transcription factor)
- Phex (phosphate regulating endopeptidase X-linked)
- Cldn16 (claudin 16)
- Scn4a (sodium voltage-gated channel alpha subunit 4)
- Hfe (homeostatic iron regulator)
- Egf (epidermal growth factor)
- Smpd1 (sphingomyelin phosphodiesterase 1)
- Loxl2 (lysyl oxidase-like 2)
- Ptpn11 (protein tyrosine phosphatase, non-receptor type 11)
- Tfr2 (transferrin receptor 2)
- Lox (lysyl oxidase)
- Piga (phosphatidylinositol glycan anchor biosynthesis, class A)
- Cnnm2 (cyclin and CBS domain divalent metal cation transport mediator 2)
- P2rx7 (purinergic receptor P2X 7)
- Slc34a1 (solute carrier family 34 member 1)
- Hgf (hepatocyte growth factor)
- Gnb2 (G protein subunit beta 2)
- Stat3 (signal transducer and activator of transcription 3)
- Bhmt (betaine-homocysteine S-methyltransferase)
- Pth (parathyroid hormone)
- Ppp3ca (protein phosphatase 3 catalytic subunit alpha)
- Il6 (interleukin 6)
- Yars2 (tyrosyl-tRNA synthetase 2)
- Met (MET proto-oncogene, receptor tyrosine kinase)
- Tgfb1 (transforming growth factor, beta 1)
- Slc34a3 (solute carrier family 34 member 3)
- Pstpip1 (proline-serine-threonine phosphatase-interacting protein 1)
- Col1a1 (collagen type I alpha 1 chain)
- Pkhd1 (PKHD1 ciliary IPT domain containing fibrocystin/polyductin)
- Casr (calcium-sensing receptor)
- Mocs2 (molybdenum cofactor synthesis 2)
- Akr1d1 (aldo-keto reductase family 1, member D1)
- Atp7a (ATPase copper transporting alpha)
- Cyp11a1 (cytochrome P450, family 11, subfamily a, polypeptide 1)
- Slc40a1 (solute carrier family 40 member 1)
- Fam20c (FAM20C, golgi associated secretory pathway kinase)
- Kcne3 (potassium voltage-gated channel subfamily E regulatory subunit 3)
- Trpm7 (transient receptor potential cation channel, subfamily M, member 7)
- Chd8 (chromodomain helicase DNA binding protein 8)
- Krt7 (keratin 7)
- Myo18a (myosin XVIIIa)
- Cp (ceruloplasmin)
- Stx16 (syntaxin 16)
- Bglap (bone gamma-carboxyglutamate protein)
- Vdr (vitamin D receptor)
- Clcn5 (Cl-/H+ antiporter 5)
- Casp3 (caspase 3)
- Bmp6 (bone morphogenetic protein 6)
- Rragd (Ras-related GTP binding D)
- Alad (aminolevulinate dehydratase)
- Il10 (interleukin 10)
- Pth1r (parathyroid hormone 1 receptor)
- Hjv (hemojuvelin BMP co-receptor)
- Ndufb7 (NADH:ubiquinone oxidoreductase subunit B7)
- Prnp (prion protein)
- Acta2 (actin alpha 2, smooth muscle)
- Cyp27b1 (cytochrome P450, family 27, subfamily b, polypeptide 1)
- Gnas (GNAS complex locus)
- Ghsr (growth hormone secretagogue receptor)
- Mki67 (marker of proliferation Ki-67)
- Sdhaf2 (succinate dehydrogenase complex assembly factor 2)
- Anxa5 (annexin A5)
- Asmt (acetylserotonin O-methyltransferase)
- Slc39a14 (solute carrier family 39 member 14)
- Actn2 (actinin alpha 2)
- Fgf23 (fibroblast growth factor 23)
- Lrba (LPS responsive beige-like anchor protein)

Identifier: DOID:896
Synonyms: inborn metal metabolism disorder; Metal Metabolism, Inborn Error; Metal Metabolism, Inborn Errors
Parent terms: is a inherited metabolic disorder
Child terms with annotated genes: acrodermatitis enteropathica (1); atransferrinemia (2); primary hypomagnesemia (13); hypermanganesemia with dystonia (2); autosomal dominant hypocalcemia (8); molybdenum cofactor deficiency (4); occipital horn syndrome (1); familial periodic paralysis (7); hypophosphatasia (6); Menkes disease (3); hemochromatosis (22); pseudohypoparathyroidism (5); Wilson disease (45); Hyperzincemia and Hypercalprotectinemia (1); Familial Hypophosphatemia (13)
